Organism: Homo sapiens
Source: Harmonizome dataset GO Molecular Function Annotations 2015
Set type: molecular function

Genes (70):
BRCA1 CALR CCDC62 CCNE1 CDK7 CEBPB CNOT1 CTNNB1 DAXX DDX17 DDX5 DDX54 DNAAF4 EP300 ETS2 FHL2 FKBP4 FLT3 FOXH1 FOXL2 FOXP1 GRIP1 ISL1 KAT5 KDM1A
KDM3A KDM4C LEF1 MED1 MMS19 NCOA1 NCOA3 NCOA4 NCOA6 NKX3-1 NR0B1 NRIP1 NSD1 PADI2 PARK7 PHB2 PIAS1 PIAS2 PKN1 PPARG PPARGC1A PPARGC1B PPID PRKCB PRMT2
PRPF6 RAN RB1 RERG RNF14 RNF4 RNF6 SMARCA4 SRC STAT3 STAT5B STRN TAF10 TCF21 TGFB1I1 TRIM68 TRIP4 WIPI1 YWHAH ZNF366

Set: steroid hormone receptor binding
Interacting selectively and non-covalently with a steroid hormone receptor. (Gene Ontology, GO_0035258)
Link: http://amigo.geneontology.org/amigo/term/GO:0035258
